GO term: FANCM-MHF complex
Species: Dictyostelium discoideum
Database: Gene Ontology annotations
Description: A protein complex contains the proteins FANCM and MHF, or their orthologs, plays an essential role in DNA remodeling, protects replication forks, and is conserved in eukaryotes.
Identifier: GO:0071821
Parent terms: is a nuclear protein-containing complex
Aspect: cellular component
Evidence codes: IBA biological aspect of ancestor; IEA electronic annotation

Genes annotated directly (1):
- DDB_G0284275 (hypothetical protein): part of, IEA; IBA
